# scd

Organism: Homo sapiens
Source: Harmonizome dataset GeneRIF Biological Term Annotations
Set type: biological term
Association: gene-biological term associations from literature-supported statements describing functions of genes
Measurement: association by literature curation

stearoyl-CoA desaturase (delta-9-desaturase). This gene encodes an enzyme involved in fatty acid biosynthesis, primarily the synthesis of oleic acid. Transcripts of approximately 3.9 and 5.2 kb, differing only by alternative polyadenlyation signals, have been detected. A gene encoding a similar enzyme is located on chromosome 4 and a pseudogene of this gene is located on chromosome 17. [provided by RefSeq, Feb 2012] (NCBI Entrez Gene Database, 6319)

Genes (37):
- ACE (angiotensin I converting enzyme)
- ADORA2A (adenosine A2a receptor)
- ADORA2B (adenosine A2b receptor)
- ADRB2 (adrenoceptor beta 2)
- APOL1 (apolipoprotein L1)
- CXCL1 (C-X-C motif chemokine ligand 1)
- CXCL10 (C-X-C motif chemokine ligand 10)
- CXCL12 (C-X-C motif chemokine ligand 12)
- CXCL9 (C-X-C motif chemokine ligand 9)
- EGFR (epidermal growth factor receptor)
- ENG (endoglin)
- FADS1 (fatty acid desaturase 1)
- FLT1 (fms related receptor tyrosine kinase 1)
- GPX1 (glutathione peroxidase 1)
- HES7 (hes family bHLH transcription factor 7)
- IFT81 (intraflagellar transport 81)
- IL18 (interleukin 18)
- ITGA4 (integrin subunit alpha 4)
- ITGB1 (integrin subunit beta 1)
- ITGB3 (integrin subunit beta 3)
- MTHFR (methylenetetrahydrofolate reductase)
- MYH9 (myosin heavy chain 9)
- NOS1AP (nitric oxide synthase 1 adaptor protein)
- NOS3 (nitric oxide synthase 3)
- NRG1 (neuregulin 1)
- PPARG (peroxisome proliferator activated receptor gamma)
- PTGS2 (prostaglandin-endoperoxide synthase 2)
- PTX3 (pentraxin 3)
- RAB3GAP1 (RAB3 GTPase activating protein catalytic subunit 1)
- RYR1 (ryanodine receptor 1)
- SCD (stearoyl-CoA desaturase)
- SCD5 (stearoyl-CoA desaturase 5)
- TMEM43 (transmembrane protein 43)
- TRIM21 (tripartite motif containing 21)
- UBIAD1 (UbiA prenyltransferase domain containing 1)
- VCAM1 (vascular cell adhesion molecule 1)
- ZNF365 (zinc finger protein 365)
